GO term: glutathione import into mitochondrion
Species: Homo sapiens
Database: Gene Ontology annotations
Description: The process in which glutathione is transported from the cytosol into the mitochondrial matrix.
Identifier: GO:0160007
Parent terms: is a glutathione transmembrane transport
Aspect: biological process
Evidence codes: IDA direct assay; IMP mutant phenotype

Genes annotated directly (1):
- SLC25A39 (solute carrier family 25 member 39): involved in, IDA PMID:34707288; IMP PMID:35513392; IDA PMID:37917749; IDA PMID:38157846
